Gene list: plasmacytic
Species: Homo sapiens
Database: Harmonizome dataset GeneRIF Biological Term Annotations
Set type: biological term
Association: gene-biological term associations from literature-supported statements describing functions of genes
Measurement: association by literature curation

Genes (7):
ALK, ETS1, PAX5, PRDM1, SDC1, SPIB, XBP1
